Organism: Candida parapsilosis CDC317
Source: Gene Ontology annotations
Aspect: molecular function
Evidence codes: IEA electronic annotation

Genes annotated directly (1):
- CPAR2_407110 (uncharacterized protein): enables, IEA

GO term: exopolyphosphatase activity
Catalysis of the reaction: polyphosphate(n) + H2O = polyphosphate(n-1) + phosphate.
Identifier: GO:0004309
Parent terms: is a pyrophosphatase activity
